# DNA damage tolerance

Organism: Escherichia coli K-12
Source: Gene Ontology annotations
Aspect: biological process
Evidence codes: IMP mutant phenotype

A process that promotes the bypass of single-stranded DNA lesions encountered by DNA polymerases during DNA replication, thereby preventing replication fork stalling and allowing completion of DNA replication without removing the damage.

Genes annotated directly (2):
- radD (DNA repair helicase RadD): acts upstream of or within, IMP PMID:31665437
- uup (ATP-binding protein Uup): acts upstream of or within, IMP PMID:31665437

Further genes annotated to more specific terms (6):
- umuD (DNA polymerase V protein UmuD)
- umuC (DNA polymerase V catalytic protein)
- recA (DNA recombination/repair protein RecA)
- dnaN (beta sliding clamp)
- dinB (DNA polymerase IV)
- apaG (DUF525 domain-containing protein ApaG)

Identifier: GO:0006301
Synonyms: postreplication DNA repair; postreplication repair
Parent terms: is a DNA metabolic process; is a DNA damage response; part of DNA replication
Child terms with annotated genes: translesion synthesis (6)
